Acidithiobacillus ferridurans: curated Gene Ontology annotations
Source: UniProt-GOA
Evidence codes: ISS sequence or structural similarity

3'-5' DNA helicase activity (molecular function, GO:0043138)
- recG (ATP-dependent DNA helicase RecG): enables, ISS

ATP hydrolysis activity (molecular function, GO:0016887)
- recG: enables, ISS
